Vespa orientalis: curated Gene Ontology annotations
Source: UniProt-GOA
Evidence codes: EXP inferred from experiment

A2-type glycerophospholipase activity (molecular function, GO:0004623)
- Q7M3V3 (Orientotoxin-2): enables, EXP PMID:2742606

phosphatidylcholine lysophospholipase A1 activity (molecular function, GO:0004622)
- Q7M3V4 (Orientotoxin-1): enables, EXP PMID:2742606

extracellular region (cellular component, GO:0005576)
- Q7M3V4: located in, EXP PMID:2742606
- Q7M3V3: located in, EXP PMID:2742606
- P17236 (Histamine-releasing peptide 2): located in, EXP PMID:2453223
- P17238 (Mastoparan): located in, EXP PMID:2453223
